Organism: Homo sapiens
Source: miEAA, miRPathDB GO Biological process mature

microRNAs (9):
hsa-miR-206, hsa-miR-130a-3p, hsa-miR-22-3p, hsa-miR-9-5p, hsa-miR-331-3p, hsa-miR-19a-3p, hsa-miR-29b-3p, hsa-miR-19b-3p, hsa-miR-140-5p

microRNA set: negative regulation of pri-miRNA transcription by RNA polymerase II
